Gene set: hantavirus pulmonary syndrome
Species: Homo sapiens
Database: Harmonizome dataset DISEASES Text-mining Gene-Disease Association Evidence Scores
Description: A viral infectious disease that results_in infection located_in lung, has_material_basis_in Sin Nombre virus, transmitted_by deer mouse (Myodes glareolus), has_material_basis_in Black Creek Canal virus, transmitted_by cotton rat (Sigmodon hispidus), has_material_basis_in Bayou virus, transmitted_by marsh rice rat (Oryzomys palustris), has_material_basis_in Laguna Negra virus, transmitted_by small vesper mouse (Calomys laucha), or has_material_basis_in Andes virus, transmitted_by rice rat (Oligoryzomys longicaudatus). The infection has_symptom fever, has_symptom muscle pain, has_symptom headache, has_symptom cough, has_symptom vomiting, has_symptom chills which rapidly progress to bilateral interstitial pulmonary infiltrates occurrence, pulmonary edema and hypoxia often resulting in death from shock or cardiac complications. (Human Disease Ontology, DOID_14472)
Set type: disease
Association: gene-disease associations from automated text-mining of biomedical literature
Measurement: association by text-mining

Genes (48):
- DFFA (DNA fragmentation factor subunit alpha)
- IRF3 (interferon regulatory factor 3)
- FETUB (fetuin B)
- ANGPT4 (angiopoietin 4)
- RND1 (Rho family GTPase 1)
- BHLHE22 (basic helix-loop-helix family member e22)
- SEBOX (SEBOX homeobox)
- CDH5 (cadherin 5)
- ROBO4 (roundabout guidance receptor 4)
- PIK3R2 (phosphoinositide-3-kinase regulatory subunit 2)
- ARHGEF1 (Rho guanine nucleotide exchange factor 1)
- FAM20C (FAM20C golgi associated secretory pathway kinase)
- RAET1E (retinoic acid early transcript 1E)
- SPRED1 (sprouty related EVH1 domain containing 1)
- MAVS (mitochondrial antiviral signaling protein)
- EGLN3 (egl-9 family hypoxia inducible factor 3)
- ROBO1 (roundabout guidance receptor 1)
- HLA-DOB (major histocompatibility complex, class II, DO beta)
- HOXA1 (homeobox A1)
- SYK (spleen associated tyrosine kinase)
- DAXX (death domain associated protein)
- CDIPT (CDP-diacylglycerol--inositol 3-phosphatidyltransferase)
- TRAF3 (TNF receptor associated factor 3)
- GZMB (granzyme B)
- FBN2 (fibrillin 2)
- RICTOR (RPTOR independent companion of MTOR complex 2)
- SLPI (secretory leukocyte peptidase inhibitor)
- CFD (complement factor D)
- TNF (tumor necrosis factor)
- LIG3 (DNA ligase 3)
- RIGI (RNA sensor RIG-I)
- KLKB1 (kallikrein B1)
- F3 (coagulation factor III, tissue factor)
- MTOR (mechanistic target of rapamycin kinase)
- FYN (FYN proto-oncogene, Src family tyrosine kinase)
- LYN (LYN proto-oncogene, Src family tyrosine kinase)
- VEGFA (vascular endothelial growth factor A)
- MX1 (MX dynamin like GTPase 1)
- SRC (SRC proto-oncogene, non-receptor tyrosine kinase)
- ANGPT1 (angiopoietin 1)
- KRT18 (keratin 18)
- F12 (coagulation factor XII)
- CD83 (CD83 molecule)
- MBTPS1 (membrane bound transcription factor peptidase, site 1)
- LTA (lymphotoxin alpha)
- RPS6KB1 (ribosomal protein S6 kinase B1)
- CD59 (CD59 molecule (CD59 blood group))
- VEGFC (vascular endothelial growth factor C)
